hsa-miR-3673
Homo sapiens, Harmonizome dataset TargetScan Predicted Nonconserved microRNA Targets

Link: http://www.targetscan.org/cgi-bin/targetscan/vert_70/targetscan.cgi?mirg=hsa-miR-3673
Set type: microRNA
Association: target gene-microRNA associations predicted using nonconserved miRNA seed sequences
Measurement: association by computational motif search

Genes (395):
SLCO1B1, CT47A2, CT47A9, CT47A8, RIC1, CT47A5, CT47A6, FRK, KCNAB1, CT47A3, CT47A4, CT47A7, ANGPTL3, CXCL9, ORC6, SNRPGP15, LIPI, CREBRF, DPYD, SHB, CCL2, SAMSN1, CT47A11, PIKFYVE, CT47B1,
IKBKB, DEPTOR, LILRA3, CT47A10, LINC02872, RNF19A, TMEM232, RIMS1, ALG2, INTS6, GPA33, CT47A1, MCPH1, LYPD6, ZNF250, KCTD3, CRYM, C5orf22, EVA1C, ENSA, MC2R, MCAT, ERI1, ASH2L, YTHDC1,
SLC25A53, NOTCH2, ELAPOR2, TM4SF1, SRI, MED31, PCDHB5, PHAX, PI15, GSAP, PDHA1, TTC19, LACTB, HNRNPA1L2, CSMD1, JPH2, SACK1A, POTEF, IMPACT, IFT52, SANBR, CFAP97D1, LINC02909, FAIM, OAS2,
CHM, OSBPL9, MCOLN2, CYTH4, PBOV1, ADAMTS7, MRO, ANXA13, MERTK, TNFAIP8L2-SCNM1, ARPC3, FUT3, BBIP1, AADACL3, WEE1, TMEM243, F9, SLC35B3, TRIM39-RPP21, COG5, PFDN1, LRRC66, SLC11A2, CEP95, RPP21,
LYZL6, SCNM1, SAMD5, PRKACB, PSKH1, LRRC17, LAMP2, SLC35G1, RTN4IP1, ATF5, TAF1B, RAD51B, ACTN2, TXNDC16, SLC10A1, SLC38A7, CYP4B1, SNRPC, GIMAP1, SYT15, HSD17B11, RNF180, STKLD1, GPR85, SERPIND1,
MPL, PEAK1, CCDC170, HTATIP2, DCAF12L1, CWC15, PRKG2, S100A7A, GULP1, NANP, CIDEB, AXL, VWA8, CNBP, RNF135, ARFGAP1, SUSD1, ACOT7, RPGR, TWSG1, HAVCR1, C2CD4B, POLR2K, CXCR2, ZNF512,
MYNN, GGA1, PXYLP1, FBXL9P, PIP4K2C, OVOL2, CCDC121, SLC7A11, FBXO22, PPP2R1B, ZBTB7B, RPTN, SAMD12, NIN, RCAN1, GRIA3, ZFP1, LILRA6, NICN1, PCDHB13, ITK, TDG, GOLGA6B, IDH3A, CD244,
AGMAT, ARPC1A, EBPL, SLC15A2, KCNMB2, FBXO4, ZNF519, NCAPH2, CCDC146, ANKRD34B, AKAP6, TMEM254, EPPIN, CPSF6, LYRM2, HNMT, CBLN1, PDCD2, GOLGA6D, MAN1A1, RGS18, GOLGA6C, GOLGA6A, LCP1, COL5A2,
KLHL42, CMPK1, MTMR4, PGBD5, RNF145, GCH1, RGS7, ADAMTS16, SLC22A15, FAHD1, TET3, GALNT15, RPE, HSD17B13, BHLHE22, GLUL, SPIN3, AMACR, CD28, IFI44L, FSIP1, ZNF862, FAM3B, METTL21A, POP1,
WWC1, FPGT, RXFP2, FYB1, RPEL1, SLC24A1, DRD1, PTRHD1, IL2RA, TYROBP, KCNJ15, KCNA3, NMT1, AGO3, LHX9, CYFIP1, DARS2, ZNF829, RTKN2, ZNF304, TRMT10A, DGKH, CCDC191, LOC389831, TCEAL8,
TOR1A, CDK2, MAP2, DCP2, XPNPEP3, USP48, ZCCHC8, CKAP2, RBM47, CDC42BPA, SYAP1, ZNF365, NR3C1, NMD3, CEBPZ, ZNF440, VPS53, PRSS21, MR1, C6orf163, FAM184B, RAD54B, CLASP2, ZSCAN12, LAMC2,
INMT, RAB11FIP2, HGF, PKHD1, FAM107B, PDE12, VSX2, ASRGL1, SNRPG, LTA, CD93, RAB43, BEX4, EP400, CFTR, MMP8, KCNH5, INPP5F, ZNF407, ZBED3, PARP11, SOX10, PLCD3, TIGD6, ALDH3A1,
ATP11C, PASK, DIRC1, SLC25A23, CNDP1, GEN1, RAD50, FN1, CAVIN2, ARHGAP20, MMD2, UNC119B, ZNF547, RAD21, ACTL6A, TTR, UBE2Q1, TRAM1L1, DENND1B, ABHD15, ZNF780A, RPL23A, SLC30A5, NCF4, ANKRD29,
ZDHHC15, MBLAC2, PLEKHB2, RBM3, ZIK1, RDH8, CSMD3, DBT, PSMA7, PAX3, OARD1, LCE2C, CSTA, CSF2RB, VSIG1, ELOVL2, PABPC1L2A, DISC1, FREM1, FUT9, RALGAPA1, ZNF582, C17orf78, TENT5D, LUZP4,
CERT1, SFRP2, TCAIM, GMNC, NOC3L, TOR3A, PGCKA1, FBLN2, ARSF, ZNF480, NBN, GAA, ADCY1, GPRC6A, CHSY1, FKBP9, KLK13, MAGEA3, SCN11A, MACF1, MAGEA6, REP15, NECTIN2, HEATR5B, ADAMTS6,
PNRC1, NR1I2, TARS3, SLC35D1, KISS1R, PRAMEF2, CDK17, LINC02915, TVP23B, SETD5, AP2B1, NTRK2, ATP5F1E, VPS37A, LCE2B, RABL2B, FAM218A, DDX55, CLN5, ZNF280D
